Relations of Homo sapiens RBCK1 in curated interaction databases, through Pathway Commons

RBCK1 interacts with AGO2 (BioGRID) [PMID 34518544]; AMOT (IntAct/BioGRID) [PMID 30561431]; ANTXR1 (BioGRID) [PMID 34285210]; AP2A2 (IntAct/BioGRID) [PMID 30561431]; AP2B1 (HPRD) [PMID 16189514]; APP (BioGRID) [PMID 21832049]; ARNT2 (IntAct/BioGRID) [PMID 24722188]; ARPC5 (IntAct/BioGRID) [PMID 28514442, 33961781]; ATP6AP2 (IntAct/BioGRID) [PMID 30561431]; ATXN1 (IntAct) [PMID 32814053]; BACH1 (BioGRID/HPRD) [PMID 17682061]; BCL10 (BioGRID) [PMID 33329596, 35099607]; BIRC3 (IntAct/BioGRID) [PMID 23524849]; CALCOCO2 (BioGRID) [PMID 29146913, 33815386]; CAPN15 (IntAct/BioGRID) [PMID 30561431]; CARD11 (BioGRID) [PMID 33329596]; CARTPT (BioGRID) [PMID 33961781]; CASP1 (BioGRID) [PMID 32122970]; CBY2 (HPRD) [PMID 16189514]; CCDC85B (HPRD) [PMID 16189514]; CD82 (IntAct/BioGRID) [PMID 30561431]; CETN3 (BioGRID) [PMID 30251372]; CHUK (DIP) [PMID 21455180]; CREB5 (IntAct/BioGRID) [PMID 32296183]; CREBBP (HPRD) [PMID 15833741].
RBCK1 interacts with CUL3 (BioGRID) [PMID 35563538]; DHFR (IntAct/BioGRID) [PMID 30561431]; EEF1AKMT3 (BioGRID) [PMID 33961781]; EIF1B (HPRD) [PMID 11694571]; ENKD1 (IntAct/BioGRID) [PMID 32296183]; ENTREP3 (BioGRID) [PMID 33961781]; ESR1 (BioGRID) [PMID 23042805, 23912458, 34094957]; ETNK1 (BioGRID) [PMID 35831314]; FKBPL (IntAct/BioGRID) [PMID 23912458, 28514442, 33961781]; GFAP (HPRD) [PMID 16189514]; GLYCTK (IntAct/BioGRID) [PMID 32296183]; GOLGA2 (HPRD) [PMID 16189514]; HGS (BioGRID) [PMID 26871637]; HOXA1 (BioGRID) [PMID 27382069]; HOXC8 (IntAct/BioGRID) [PMID 32296183]; HPSE (BioGRID) [PMID 35831314]; HSP90AA1 (BioGRID) [PMID 23912458]; HTT (BioGRID) [PMID 30886048]; IKBKB (DIP) [PMID 21455180]; IKBKG (IntAct/DIP/BioGRID) [PMID 19675569, 20098747, 21455180, 21709223, 21811235, 23032186 and 6 more]; IL16 (IntAct/BioGRID) [PMID 32296183]; IREB2 (BIND/BioGRID) [PMID 12629548, 16039587, 17822790]; KANK2 (IntAct/BioGRID) [PMID 32296183]; KCTD17 (HPRD) [PMID 16189514]; KHNYN (IntAct/BioGRID) [PMID 30561431].
RBCK1 interacts with KRT15 (HPRD) [PMID 16189514]; KRT18 (HPRD) [PMID 16189514]; LDLRAD4 (IntAct/BioGRID) [PMID 26186194, 28514442, 33961781]; LMO2 (IntAct/BioGRID) [PMID 28514442, 33961781]; LNX1 (IntAct/BioGRID) [PMID 32296183]; LPXN (BioGRID) [PMID 35831314]; LTBR (IntAct/BioGRID) [PMID 26186194, 28514442, 33961781]; MAD1L1 (HPRD) [PMID 16189514]; MALT1 (BioGRID) [PMID 26525107, 33329596]; MAP3K1 (BioGRID) [PMID 25260751]; MAP3K7 (BioGRID) [PMID 17449468]; MAPKBP1 (IntAct/BioGRID) [PMID 32296183]; MELTF (IntAct/BioGRID) [PMID 30561431]; MINDY3 (IntAct/BioGRID) [PMID 30561431]; MKRN2 (IntAct/BioGRID) [PMID 22493164]; MOXD1 (IntAct/BioGRID) [PMID 30561431]; MSTO1 (IntAct/BioGRID) [PMID 30561431]; MTSS1 (BioGRID) [PMID 35122005]; NAA10 (IntAct/BioGRID) [PMID 25416956]; NCS1 (IntAct/BioGRID) [PMID 30561431]; NDUFAF3 (IntAct/BioGRID) [PMID 25416956]; NEDD4 (BioGRID) [PMID 19953087]; NOD2 (IntAct/BioGRID) [PMID 22607974, 23818254, 26670046]; NR1I2 (BioGRID) [PMID 23160820]; NR2C2 (BioGRID) [PMID 17449468].
RBCK1 interacts with OTUB2 (BioGRID) [PMID 23105109]; OTUD6A (BioGRID) [PMID 23105109]; OTULIN (BioGRID) [PMID 23708998, 24726323, 24726327, 26670046, 28919039, 31504727]; PAK5 (HPRD) [PMID 16189514]; PAN2 (BioGRID) [PMID 23105109]; PCGF2 (IntAct/BioGRID) [PMID 22493164]; PDLIM7 (BioGRID) [PMID 27903798]; PDPN (IntAct/BioGRID) [PMID 30561431]; PIK3R1 (HPRD) [PMID 16643902]; PML (BioGRID) [PMID 15833741]; PPM1F (BioGRID) [PMID 35831314]; PRKCA (BioGRID) [PMID 25118570]; PRKCB (BioGRID) [PMID 17069764, 17121852, 18303026, 23042805]; PRKN (IntAct/BioGRID) [PMID 24722188]; PSMA1 (IntAct/BioGRID) [PMID 32296183]; PSMD4 (BioGRID) [PMID 19796170, 22517668]; PTEN (BioGRID) [PMID 35174471]; RAB9A (IntAct/BioGRID) [PMID 30561431]; RABGEF1 (IntAct/BioGRID) [PMID 28514442, 33961781]; RELA (BioGRID) [PMID 35122005]; RIGI (BioGRID) [PMID 21292167, 32513696]; RIPK1 (DIP/BioGRID) [PMID 17449468, 23955153, 29955050, 35831314]; RIPPLY3 (IntAct) [PMID 35914814]; RNF115 (IntAct/BioGRID) [PMID 30561431]; RNF181 (IntAct/BioGRID) [PMID 22493164].
RBCK1 interacts with RNF31 (IntAct/DIP/BioGRID/HPRD) [PMID 17006537, 17069764, 20005846, 21455180, 21455181, 22430200 and 28 more]; RPRD1B (HPRD) [PMID 16189514]; RPS27A (DIP) [PMID 21455181, 22158122]; SCRN1 (BioGRID) [PMID 35831314]; SDSL (HPRD) [PMID 16189514]; SHARPIN (IntAct/DIP/BioGRID) [PMID 21455180, 21455181, 21709223, 23032186, 23955153, 24141947 and 11 more]; SHFL (BioGRID) [PMID 33961781]; SMURF1 (BioGRID) [PMID 20804422]; SOCS6 (HPRD) [PMID 16643902]; SPATA2 (BioGRID) [PMID 27307491]; STARD3 (HPRD) [PMID 16189514]; STN1 (HPRD) [PMID 16189514]; SYCE1 (IntAct/BioGRID) [PMID 25416956]; TAB2 (BioGRID) [PMID 17449468]; TAB3 (BioGRID) [PMID 17449468]; TARDBP (IntAct) [PMID 32814053]; TENM3 (IntAct/BioGRID) [PMID 30561431]; TLR3 (BioGRID) [PMID 27810922]; TNF (IntAct/DIP/BioGRID) [PMID 20005846, 23032186, 23104095, 23955153, 25911380, 26670046 and 6 more]; TNFAIP3 (IntAct/BioGRID) [PMID 23032186, 23105109]; TNFRSF1A (DIP/BioGRID) [PMID 23955153, 27552911, 30420664, 34839354]; TNFRSF1B (BioGRID) [PMID 29378181]; TNIP1 (IntAct/BioGRID) [PMID 30561431]; TNIP2 (IntAct/BioGRID) [PMID 30561431]; TNRC6A (BioGRID) [PMID 34518544].
RBCK1 interacts with TP53 (BioGRID) [PMID 30874541]; TRADD (DIP) [PMID 23955153]; TRAF1 (BioGRID) [PMID 21903422, 25996949, 27893701]; TRAF2 (DIP/BioGRID) [PMID 23955153, 35831314]; TRAF6 (BioGRID) [PMID 17449468, 36098982]; TRIM21 (IntAct/BioGRID) [PMID 22493164]; TRIM25 (BioGRID) [PMID 21292167]; TRIM65 (IntAct/BioGRID) [PMID 22493164]; TRIM67 (BioGRID) [PMID 36215168]; TRIML1 (IntAct/BioGRID) [PMID 22493164]; TSSK3 (IntAct/BioGRID) [PMID 25416956, 32296183]; TTC23 (IntAct/BioGRID) [PMID 32296183]; TTLL12 (BioGRID) [PMID 35831314]; TUBG1 (HPRD) [PMID 10562286, 11694571]; TUBGCP2 (HPRD) [PMID 11694571]; TUBGCP5 (HPRD) [PMID 11694571]; TUBGCP6 (HPRD) [PMID 11694571]; UBA1 (IntAct) [PMID 25260751]; UBA2 (BioGRID) [PMID 35831314]; UBA52 (DIP) [PMID 21455181, 22158122]; UBB (DIP) [PMID 21455181, 22158122]; UBC (IntAct/DIP/BioGRID) [PMID 17006537, 18303026, 19796170, 20005846, 21455181, 22139374 and 7 more]; UBE2D1 (BioGRID) [PMID 17006537]; UBE2D2 (BioGRID) [PMID 17006537, 29643511]; UBE2D3 (BioGRID) [PMID 12629548, 17006537, 17682061, 21292167, 35274759].
RBCK1 interacts with UBE2D4 (IntAct/BioGRID) [PMID 19549727]; UBE2G1 (IntAct/BioGRID) [PMID 19549727]; UBE2K (IntAct/BioGRID) [PMID 19549727, 32814053]; UBE2L3 (IntAct/BioGRID) [PMID 17006537, 18303026, 19549727, 29643511, 32296183, 35122005 and 1 more]; UBE2L6 (IntAct/BioGRID) [PMID 19549727, 25416956, 32296183]; UBE2N (IntAct/BioGRID) [PMID 19549727, 25260751]; UBE2S (IntAct/BioGRID) [PMID 19549727]; UBE2U (IntAct/BioGRID) [PMID 19549727]; UBE2V1 (IntAct) [PMID 25260751]; UBE2V2 (IntAct/BioGRID) [PMID 30561431]; UCHL5 (BioGRID) [PMID 23105109]; UEVLD (IntAct/BioGRID) [PMID 30561431]; UHRF2 (IntAct/BioGRID) [PMID 22493164]; ULBP3 (IntAct/BioGRID) [PMID 30561431]; ULK3 (IntAct/BioGRID) [PMID 30561431]; UMAD1 (IntAct/BioGRID) [PMID 30561431]; USHBP1 (HPRD) [PMID 16189514]; USP15 (BioGRID) [PMID 23105109]; USP2 (BioGRID) [PMID 23105109]; USP21 (BioGRID) [PMID 23105109]; USP32 (BioGRID) [PMID 23105109]; USP49 (BioGRID) [PMID 23105109]; USP7 (BioGRID) [PMID 23105109]; VIM (HPRD) [PMID 16189514]; VPS37D (IntAct/BioGRID) [PMID 30561431].
RBCK1 interacts with XPOT (BioGRID) [PMID 35831314]; YAP1 (BioGRID) [PMID 36280829]; YOD1 (IntAct/BioGRID) [PMID 30561431]; ZBP1 (BioGRID) [PMID 36268590]; ZFAND2B (IntAct/BioGRID) [PMID 30561431]; ZNF414 (IntAct/BioGRID) [PMID 32296183]; ZRANB1 (BioGRID) [PMID 33853758].
RBCK1 is in a complex with BIRC3 (CORUM) [PMID 20005846]; CHUK (CORUM) [PMID 20005846]; IKBKB (CORUM) [PMID 20005846]; IKBKG (CORUM) [PMID 20005846]; MAP3K7 (CORUM) [PMID 20005846]; RIPK1 (CORUM) [PMID 20005846]; RNF31 (IntAct/CORUM) [PMID 14681455, 17006537, 19136968, 20005846, 21455180, 33692228]; SHARPIN (IntAct/CORUM) [PMID 14681455, 17006537, 19136968, 21455180, 33692228]; TAB1 (CORUM) [PMID 20005846]; TAB2 (CORUM) [PMID 20005846]; TNF (CORUM) [PMID 20005846]; TNFRSF1A (CORUM) [PMID 20005846]; TNIP1 (CORUM) [PMID 20005846]; TRADD (CORUM) [PMID 20005846]; TRAF2 (CORUM) [PMID 20005846].